Transcription factor: Neurod1 (neurogenic differentiation 1)
Species: Mus musculus
Database: TFLink, small-scale evidence

Targets (11):
- Atoh1 (atonal bHLH transcription factor 1): inferred by curator [TRRUST]; PMID 20661473, 29087512
- G6pc2 (glucose-6-phosphatase, catalytic, 2): chromatin immunoprecipitation assay, inferred by curator [GTRD, TRRUST]; PMID 18753309, 12540293, 29087512, 27924024
- Ins2 (insulin II): chromatin immunoprecipitation assay, inferred by curator [GTRD, TRRUST]; PMID 16461554, 29087512, 27924024
- Insm2 (insulinoma-associated 2): inferred by curator [TRRUST]; PMID 29087512, 21343251
- Mgat5b (mannoside acetylglucosaminyltransferase 5, isoenzyme B): chromatin immunoprecipitation assay, inferred by curator [GTRD, TRRUST]; PMID 21771782, 29087512, 27924024
- Nnat (neuronatin): chromatin immunoprecipitation assay, inferred by curator [GTRD, TRRUST]; PMID 15793245, 29087512, 27924024
- Pax6 (paired box 6): chromatin immunoprecipitation assay, inferred by curator [GTRD, TRRUST]; PMID 29087512, 27924024, 12962539
- Pdx1 (pancreatic and duodenal homeobox 1): chromatin immunoprecipitation assay, inferred by curator [GTRD, TRRUST]; PMID 20448145, 29087512, 27924024
- Rnd2 (Rho family GTPase 2): inferred by curator [TRRUST]; PMID 29087512, 23180754
- Sct (secretin): chromatin immunoprecipitation assay, inferred by curator [GTRD, TRRUST]; PMID 27924024, 29087512, 17875929
- St18 (suppression of tumorigenicity 18): chromatin immunoprecipitation assay, inferred by curator [GTRD, TRRUST]; PMID 23236509, 29087512, 27924024
